gamma-tubulin binding
Arabidopsis thaliana, Gene Ontology annotations

Binding to the microtubule constituent protein gamma-tubulin.

Identifier: GO:0043015
Synonyms: gamma tubulin binding
Parent terms: is a tubulin binding
Aspect: molecular function
Evidence codes: IBA biological aspect of ancestor; IDA direct assay; IEA electronic annotation

Genes annotated directly (4):
- AT1G23790 (dicer-like protein (DUF936)): enables, IDA PMID:38079222
- AT1G70340 (dicer-like protein (DUF936)): enables, IDA PMID:38079222
- emb1427 (Spc97 / Spc98 family of spindle pole body (SBP) component): enables, IEA
- NodGS (nodulin/glutamine synthase-like protein): enables, IDA PMID:21533644

Genes annotated directly: enables, IEA; IBA (5):
AT1G20570, AT3G43610, AT5G17410, GCP4, SPC98
